Disease: adamantinous craniopharyngioma
Species: Homo sapiens
Database: Rat Genome Database disease ontology annotations
Identifier: DOID:3846
Synonyms: adamantinomatous craniopharyngioma; adamantinous Rathke's pouch tumor
Parent terms: is a craniopharyngioma
Evidence codes: IAGP association of genotype and phenotype

Genes annotated directly (2):
- CREBBP (CREB binding lysine acetyltransferase): IAGP from ClinVar PMID:27993330
- CTNNB1 (catenin beta 1): IAGP from ClinVar PMID:10213482; IAGP from ClinVar PMID:10347231; IAGP from ClinVar PMID:11943721; 1 more
